Organism: Homo sapiens
Source: Enrichr library Azimuth Cell Types 2021
Set type: marker genes of a cell type
Resource: https://azimuth.hubmapconsortium.org/

Genes (9):
BCHE CDH9 GAPDHP60 KIRREL3 MYBPC1 NCAM2 PVALB WIF1 WNT16

Gene set: PVALB+ GAPDHP60+ Layer 5-6 GABAergic Neuron CL0000617
